# proline-rich region binding

Organism: Mus musculus
Source: Gene Ontology annotations
Aspect: molecular function
Evidence codes: IBA biological aspect of ancestor; IDA direct assay; IEA electronic annotation; IPI physical interaction; ISO sequence orthology; ISS sequence or structural similarity

Binding to a proline-rich region, i.e. a region that contains a high proportion of proline residues, in a protein.

Genes annotated directly (14):
- Baiap2 (brain-specific angiogenesis inhibitor 1-associated protein 2): enables, ISS; ISO
- Apbb1 (amyloid beta precursor protein binding family B member 1): enables, ISO
- Cttn (cortactin): enables, ISO; IEA
- Garem1 (GRB2 associated regulator of MAPK1 subtype 1): enables, ISS; IBA; IEA; ISO
- Csk (c-src tyrosine kinase): enables, ISO; IEA
- Cyld (CYLD lysine 63 deubiquitinase): enables, ISO
- Baiap2l1 (BAI1-associated protein 2-like 1): enables, ISS; IEA; ISO
- Tcerg1 (transcription elongation regulator 1 (CA150)): enables, IDA PMID:17915251
- Abl1 (Abl proto-oncogene 1, non-receptor tyrosine kinase): enables, ISS; IEA; ISO
- Prpf40a (pre-mRNA processing factor 40A): enables, IDA PMID:17915251
- Yap1 (yes-associated protein 1): enables, IPI with Wbp1 (has input Wbp1) PMID:9305852; IPI with UniProtKB:Q16621 PMID:9305852
- Rabac1 (Rab acceptor 1 (prenylated)): enables, ISO; IEA
- Sh3d19 (SH3 domain protein D19): enables, ISO
- Nedd4 (neural precursor cell expressed, developmentally down-regulated 4): enables, IPI with Ndfip1 (has input Ndfip1) PMID:11748237; IPI with Wbp1 (has input Wbp1) PMID:9305852; IPI with UniProtKB:Q16621 PMID:9305852; IEA; 1 more

Genes annotated directly: enables, IEA; ISO (5):
Pfn1, Ccnd1, Itsn1, Gigyf2, Wbp4

Identifier: GO:0070064
Parent terms: is a protein binding
